positive regulation of platelet formation
Homo sapiens, Gene Ontology annotations

Any process that activates or increases the frequency, rate or extent of platelet formation.

Identifier: GO:1905221
Synonyms: positive regulation of platelet extrusion; up regulation of platelet extrusion; up regulation of platelet formation; up-regulation of platelet extrusion; up-regulation of platelet formation; upregulation of platelet extrusion
Parent terms: is a positive regulation of cell morphogenesis; is a positive regulation of myeloid cell differentiation; is a regulation of platelet formation
Regulates: positively regulates platelet formation
Aspect: biological process
Evidence codes: IEA electronic annotation; ISS sequence or structural similarity

Genes annotated directly (2):
- MPL (MPL proto-oncogene, thrombopoietin receptor): involved in, IEA
- PRKDC (protein kinase, DNA-activated, catalytic subunit): involved in, ISS; IEA
